microRNA set: CHD6
Species: Homo sapiens
Database: miEAA, NPInter mature

microRNAs (25):
hsa-miR-1-3p, hsa-miR-10a-3p, hsa-miR-10b-3p, hsa-miR-1243, hsa-miR-1261, hsa-miR-1278, hsa-miR-1287-5p, hsa-miR-1299, hsa-miR-138-2-3p, hsa-miR-198, hsa-miR-206, hsa-miR-27b-3p, hsa-miR-3154, hsa-miR-379-3p, hsa-miR-455-3p, hsa-miR-520a-3p, hsa-miR-556-3p, hsa-miR-574-3p, hsa-miR-576-3p, hsa-miR-580-3p, hsa-miR-597-5p, hsa-miR-613, hsa-miR-7-1-3p, hsa-miR-759, hsa-miR-875-3p
